# FYPO:0010056

Organism: Schizosaccharomyces pombe
Source: PomBase single-locus phenotype annotations

Genes whose perturbation gives this phenotype (3):
- sgo2 (shugoshin Sgo2): sgo2delta (deletion, Chromatin immunoprecipitation experiment) PMID:40520116
- nts1 (protein Nts1): nts1delta (deletion, Chromatin immunoprecipitation experiment) PMID:40520116
- bub1 (protein kinase Bub1): bub1delta (deletion, Chromatin immunoprecipitation experiment) PMID:40520116

Identifier: FYPO:0010056
